peptidyl-serine ADP-deribosylation
Mus musculus, Gene Ontology annotations

The removal of ADP-ribose from ADP-ribosylserine.

Identifier: GO:0140290
Parent terms: is a protein de-ADP-ribosylation
Aspect: biological process
Evidence codes: IBA biological aspect of ancestor; IDA direct assay; IEA electronic annotation; ISO sequence orthology

Genes annotated directly (1):
- Adprs (ADP-ribosylserine hydrolase): involved in, IDA PMID:29234005; IBA; IEA; ISO
